Organism: Homo sapiens
Source: Probes & Drugs

Targets (5):
- HPGD (15-hydroxyprostaglandin dehydrogenase): biochemical pActivity 4.9
- TSHR (thyroid stimulating hormone receptor): biochemical pActivity 4.8
- HTT (huntingtin): biochemical pActivity 5.0
- MAPT (microtubule associated protein tau): biochemical pActivity 4.7
- ALDH1A1 (aldehyde dehydrogenase 1 family member A1): biochemical pActivity 5.05

Compound: WAY-323676
